Organism: Bos taurus
Source: Gene Ontology annotations
Aspect: molecular function
Evidence codes: IBA biological aspect of ancestor; IEA electronic annotation

Genes annotated directly (2):
- TMC1 (transmembrane channel like 1): contributes to, IEA
- TMC2 (transmembrane channel like 2): enables, IBA; IEA

Genes annotated directly: enables, IEA (4):
TMEM63A, PIEZO2, PIEZO1, TMEM63B

Genes annotated directly: enables, IBA (5):
TMC7, TMC5, TMC3, TMC8, TMC4

Further genes annotated to more specific terms (3):
- KCNK4 (potassium two pore domain channel subfamily K member 4)
- KCNK10 (potassium two pore domain channel subfamily K member 10)
- TMEM150C (transmembrane protein 150C)

GO term: mechanosensitive monoatomic ion channel activity
Enables the transmembrane transfer of an monoatomic ion by a channel that opens in response to a mechanical stress.
Identifier: GO:0008381
Synonyms: mechanically gated channel activity; mechanically-gated channel activity; mechanically-gated ion channel activity
Parent terms: is a monoatomic ion channel activity; is a gated channel activity
Child terms with annotated genes: mechanosensitive monoatomic cation channel activity (5)
